Organism: Drosophila melanogaster
Source: FlyBase gene groups

Members (1):
- Uba4 (Ubiquitin-like activating enzyme 4)

Gene group: Urm1 activating enzymes (URM1AE)
Identifier: FBgg0001232
Parent terms: subgroup of E1 ubiquitin-like activating enzymes (E1)
